# aminobutyraldehyde dehydrogenase (NAD+) activity

Organism: Sus scrofa
Source: Gene Ontology annotations
Aspect: molecular function
Evidence codes: IBA biological aspect of ancestor; IEA electronic annotation; ISS sequence or structural similarity

Catalysis of the reaction: 4-aminobutanal + NAD+ + H2O = 4-aminobutanoate + NADH + 2 H+.

Genes annotated directly (1):
- ALDH9A1 (aldehyde dehydrogenase 9 family member A1): enables, IEA; ISS; IBA

Genes annotated directly: enables, IEA (4):
- ALDH1A1 (aldehyde dehydrogenase 1 family member A1)
- ALDH1A3 (aldehyde dehydrogenase 1 family member A3)
- ALDH1B1 (aldehyde dehydrogenase 1 family member B1)
- ALDH2 (aldehyde dehydrogenase 2 family member)

Identifier: GO:0019145
Parent terms: is a aldehyde dehydrogenase (NAD+) activity
